Organism: Homo sapiens
Source: miEAA, GO Annotations indirect mature

microRNAs (106):
hsa-let-7b-5p hsa-miR-103a-3p hsa-miR-107 hsa-miR-124-3p hsa-miR-1275 hsa-miR-1277-5p hsa-miR-1278 hsa-miR-1285-3p hsa-miR-1295b-3p hsa-miR-15a-5p hsa-miR-15b-5p hsa-miR-16-5p hsa-miR-17-3p hsa-miR-183-5p hsa-miR-186-3p hsa-miR-186-5p hsa-miR-193b-3p hsa-miR-195-5p hsa-miR-205-5p hsa-miR-2053 hsa-miR-24-3p hsa-miR-2861 hsa-miR-301a-5p hsa-miR-301b-5p hsa-miR-302a-3p
hsa-miR-31-5p hsa-miR-3161 hsa-miR-3187-5p hsa-miR-326 hsa-miR-330-5p hsa-miR-331-3p hsa-miR-335-5p hsa-miR-3617-5p hsa-miR-3664-5p hsa-miR-3667-3p hsa-miR-378g hsa-miR-3910 hsa-miR-3927-3p hsa-miR-410-3p hsa-miR-424-5p hsa-miR-4256 hsa-miR-4310 hsa-miR-4447 hsa-miR-4451 hsa-miR-4468 hsa-miR-4472 hsa-miR-4486 hsa-miR-4525 hsa-miR-4654 hsa-miR-4665-5p
hsa-miR-4670-3p hsa-miR-4714-5p hsa-miR-4723-5p hsa-miR-4747-3p hsa-miR-4750-3p hsa-miR-4769-5p hsa-miR-488-3p hsa-miR-488-5p hsa-miR-495-3p hsa-miR-497-5p hsa-miR-5010-5p hsa-miR-510-3p hsa-miR-514a-5p hsa-miR-5187-5p hsa-miR-5189-5p hsa-miR-541-3p hsa-miR-548aa hsa-miR-548ap-3p hsa-miR-548as-3p hsa-miR-548at-3p hsa-miR-548ay-3p hsa-miR-548t-3p hsa-miR-556-3p hsa-miR-5585-5p hsa-miR-5681a
hsa-miR-5688 hsa-miR-5698 hsa-miR-590-3p hsa-miR-599 hsa-miR-612 hsa-miR-6134 hsa-miR-615-3p hsa-miR-625-5p hsa-miR-641 hsa-miR-6507-5p hsa-miR-654-5p hsa-miR-663a hsa-miR-6715a-3p hsa-miR-6728-5p hsa-miR-6730-5p hsa-miR-6734-3p hsa-miR-6735-3p hsa-miR-6769a-5p hsa-miR-6769b-5p hsa-miR-6782-5p hsa-miR-6831-5p hsa-miR-6838-5p hsa-miR-6860 hsa-miR-6870-5p hsa-miR-6883-3p
hsa-miR-7111-5p hsa-miR-7157-5p hsa-miR-766-3p hsa-miR-92a-2-5p hsa-miR-92a-3p hsa-miR-935

microRNA set: acetyltransferase activator activity (GO:0010698)
